response to amino acid (GO:0043200)
Mus musculus, miEAA, GO Annotations indirect mature

microRNAs (65):
mmu-miR-1187, mmu-miR-129-5p, mmu-miR-1306-5p, mmu-miR-149-5p, mmu-miR-15a-5p, mmu-miR-16-5p, mmu-miR-181a-5p, mmu-miR-188-5p, mmu-miR-1904, mmu-miR-195a-5p, mmu-miR-199a-3p, mmu-miR-199b-3p, mmu-miR-204-5p, mmu-miR-210-3p, mmu-miR-223-3p, mmu-miR-24-3p, mmu-miR-26a-5p, mmu-miR-297a-5p, mmu-miR-297b-3p, mmu-miR-297b-5p, mmu-miR-297c-5p, mmu-miR-301b-3p, mmu-miR-3098-3p, mmu-miR-3100-3p, mmu-miR-3105-3p,
mmu-miR-335-3p, mmu-miR-340-5p, mmu-miR-34a-5p, mmu-miR-370-3p, mmu-miR-376c-3p, mmu-miR-377-3p, mmu-miR-429-3p, mmu-miR-448-3p, mmu-miR-449a-5p, mmu-miR-466a-3p, mmu-miR-466a-5p, mmu-miR-466d-3p, mmu-miR-466d-5p, mmu-miR-466e-3p, mmu-miR-466e-5p, mmu-miR-466h-5p, mmu-miR-466i-5p, mmu-miR-466j, mmu-miR-466k, mmu-miR-466l-5p, mmu-miR-466m-5p, mmu-miR-466n-3p, mmu-miR-466n-5p, mmu-miR-466p-5p, mmu-miR-467g,
mmu-miR-471-3p, mmu-miR-488-3p, mmu-miR-497a-5p, mmu-miR-503-5p, mmu-miR-541-5p, mmu-miR-542-3p, mmu-miR-547-3p, mmu-miR-666-3p, mmu-miR-669f-3p, mmu-miR-669i, mmu-miR-669j, mmu-miR-669m-3p, mmu-miR-669m-5p, mmu-miR-7b-5p, mmu-miR-99b-5p
